Organism: Homo sapiens
Source: Rat Genome Database disease ontology annotations
Evidence codes: IAGP association of genotype and phenotype

Genes annotated directly (1):
- ZPBP (zona pellucida binding protein): IAGP from ClinVar; IAGP from OMIM; IAGP from ClinVar PMID:25741868

Disease: spermatogenic failure 66
A spermatogenic failure characterized by total globozoospermia that has material basis in homozygous mutation in the ZPBP gene on chromosome 7p12.2.
Identifier: DOID:0070565
Synonyms: SPGF66; ZPBP-RELATED CONDITION
Parent terms: is a autosomal recessive disease; is a male infertility due to globozoospermia
